microRNA: rno-miR-185-5p
Species: Rattus norvegicus
Database: miRDB v6.0
Method: targets predicted by MirTarget, scored from 50 to 100; a score above 80 is most likely real

Predicted targets, score 80 to 90 (61):
Smg7 Fktn Mier1 Syn1 Sox13 Gng11 Pth Cpne6 Ubxn10 Cplx3 Nf2 Nfyc Trim55 B9d1 Hdac1 Nrgn Grb2 Urb2 Grem2 Smc1a Kcna6 Atp1b4 Ntrk2 Atp1a3 Pcdha4
Hyal4 Akap6 Pde6a Map4k4 Ctsk C2h1orf52 Retreg3 Ap1g1 Hcfc1 Xylt2 Lpcat3 Fam76a Lhx2 Nsd1 Pitpna Svip Elmo1 Rad54l2 Srrd Rassf2 Bcl6 Rbbp4 Lurap1 Wnt7a Thra
Zfp609 Slc16a14 Myadm Acin1 Tmed5 Eps8l1 Usp26 Heyl Brcc3 Lrrc32 Dynll2

Predicted targets, score 90 to 100 (35):
Abhd4, Adam2, Adgrb1, Ago1, Ankfy1, Astn1, Atp6v1f, Cbfa2t3, Cdyl2, Crtac1, Emc10, Eya3, Fndc5, Hp1bp3, Hsd3b2, Itgb5, Kcnip1, Magi2, Plekhb1, Ppp1r1c, Ppp2r3a, Rab35, Rab3d, Ralgapb, Rhot1,
Rnf5, Robo2, Sarm1, Sgms1, Slc24a2, Slc30a3, Slc8a1, Synm, Thtpa, Ube2d2b

Transcript models since retired from RefSeq, score 80 or more (1):
- NM_001105789
